Barre Lieou syndrome
Homo sapiens, Enrichr library Rare Diseases AutoRIF Gene Lists

Set type: genes associated with a disease
Resource: https://amp.pharm.mssm.edu/geneshot/

Genes (11):
ARC, BOLL, C2, C3, C6, C7, EBP, MAL, MARS1, NAPB, POR
